# Mild global developmental delay

Organism: Homo sapiens
Source: DisGeNET, all sources
Class: Finding

Score 0.1 to 0.3 (36):
- ACTB (actin beta)
- ALB (albumin)
- ASPA (aspartoacylase)
- ATR (ATR checkpoint kinase)
- CDC6 (cell division cycle 6)
- CENPE (centromere protein E)
- BPTF (bromodomain PHD finger transcription factor)
- GJA1 (gap junction protein alpha 1)
- KCNJ11 (potassium inwardly rectifying channel subfamily J member 11)
- LRP5 (LDL receptor related protein 5)
- MT-TK (mitochondrially encoded tRNA lysine)
- NONO (non-POU domain containing octamer binding)
- PCNT (pericentrin)
- RBBP8 (RB binding protein 8, endonuclease)
- ABCC8 (ATP binding cassette subfamily C member 8)
- TBX2 (T-box transcription factor 2)
- EED (embryonic ectoderm development)
- COG1 (component of oligomeric golgi complex 1)
- TBX4 (T-box transcription factor 4)
- TRAIP (TRAF interacting protein)
- PLK4 (polo like kinase 4)
- SRCAP (Snf2 related CREBBP activator protein)
- CEP152 (centrosomal protein 152)
- ADNP (activity dependent neuroprotector homeobox)
- ACAD8 (acyl-CoA dehydrogenase family member 8)
- GMNN (geminin DNA replication inhibitor)
- ASXL2 (ASXL transcriptional regulator 2)
- CPAP (centrosome assembly and centriole elongation protein)
- NSMCE3 (NSE3 component of SMC5/6 complex)
- ARID1B (AT-rich interaction domain 1B)
- ATRIP (ATR interacting protein)
- PHF6 (PHD finger protein 6)
- COG7 (component of oligomeric golgi complex 7)
- RNF168 (ring finger protein 168)
- EBF3 (EBF transcription factor 3)
- LAMA1 (laminin subunit alpha 1)

UMLS: C4012968
